Organism: Homo sapiens
Source: Enrichr library Rare Diseases AutoRIF Gene Lists
Set type: genes associated with a disease
Resource: https://amp.pharm.mssm.edu/geneshot/

Genes (104):
- C9 (complement C9)
- C5 (complement C5)
- MIP (major intrinsic protein of lens fiber)
- NOTO (notochord homeobox)
- COIL (coilin)
- SIGMAR1 (sigma receptor chaperone 1)
- VIT (vitrin)
- MTOR (mechanistic target of rapamycin kinase)
- SETX (senataxin)
- UBQLN2 (ubiquilin 2)
- OPTN (optineurin)
- HNRNPA1 (heterogeneous nuclear ribonucleoprotein A1)
- SLC1A2 (solute carrier family 1 member 2)
- CDK5 (cyclin dependent kinase 5)
- FAS (Fas cell surface death receptor)
- FIG4 (FIG4 phosphoinositide 5-phosphatase)
- GRN (granulin precursor)
- SIRT1 (sirtuin 1)
- BDNF (brain derived neurotrophic factor)
- ALS2 (alsin Rho guanine nucleotide exchange factor ALS2)
- CD68 (CD68 molecule)
- ULK1 (unc-51 like autophagy activating kinase 1)
- HTT (huntingtin)
- C9orf72 (C9orf72-SMCR8 complex subunit)
- SLA (Src like adaptor)
- C2 (complement C2)
- TANK (TRAF family member associated NFKB activator)
- PPARGC1A (PPARG coactivator 1 alpha)
- TARDBP (TAR DNA binding protein)
- SQSTM1 (sequestosome 1)
- ATXN2 (ataxin 2)
- MSC (musculin)
- PINK1 (PTEN induced kinase 1)
- MAPT (microtubule associated protein tau)
- CASP3 (caspase 3)
- CBS (cystathionine beta-synthase)
- HEBP1 (heme binding protein 1)
- DAO (D-amino acid oxidase)
- TREM2 (triggering receptor expressed on myeloid cells 2)
- DCTN1 (dynactin subunit 1)
- TGFB1 (transforming growth factor beta 1)
- CHMP2B (charged multivesicular body protein 2B)
- CA1 (carbonic anhydrase 1)
- ASL (argininosuccinate lyase)
- UBC (ubiquitin C)
- HNRNPA2B1 (heterogeneous nuclear ribonucleoprotein A2/B1)
- HMOX1 (heme oxygenase 1)
- GAN (gigaxonin)
- STAR (steroidogenic acute regulatory protein)
- ARC (activity regulated cytoskeleton associated protein)
- ANG (angiogenin)
- FUS (FUS DNA/RNA binding protein)
- RAN (RAN, member RAS oncogene family)
- ACE (angiotensin I converting enzyme)
- TLR4 (toll like receptor 4)
- PRKN (parkin RBR E3 ubiquitin protein ligase)
- DMD (dystrophin)
- PTEN (phosphatase and tensin homolog)
- RRM1 (ribonucleotide reductase catalytic subunit M1)
- CD14 (CD14 molecule)
- APOE (apolipoprotein E)
- PGC (progastricsin)
- CHAT (choline O-acetyltransferase)
- GDNF (glial cell derived neurotrophic factor)
- TUBA4A (tubulin alpha 4a)
- TG (thyroglobulin)
- TAF15 (TATA-box binding protein associated factor 15)
- PDC (phosducin)
- MATR3 (matrin 3)
- CIC (capicua transcriptional repressor)
- HSPB8 (heat shock protein family B (small) member 8)
- CD4 (CD4 molecule)
- RHO (rhodopsin)
- CASP1 (caspase 1)
- KY (kyphoscoliosis peptidase)
- HP (haptoglobin)
- TNF (tumor necrosis factor)
- GFAP (glial fibrillary acidic protein)
- SMN1 (survival of motor neuron 1, telomeric)
- MARCO (macrophage receptor with collagenous structure)
- C6 (complement C6)
- CA2 (carbonic anhydrase 2)
- KIT (KIT proto-oncogene, receptor tyrosine kinase)
- TIA1 (TIA1 cytotoxic granule associated RNA binding protein)
- VAPB (VAMP associated protein B and C)
- NFE2L2 (NFE2 like bZIP transcription factor 2)
- TBK1 (TANK binding kinase 1)
- ADM (adrenomedullin)
- EWSR1 (EWS RNA binding protein 1)
- REN (renin)
- SPG11 (SPG11 vesicle trafficking associated, spatacsin)
- PFN1 (profilin 1)
- C3 (complement C3)
- GSK3B (glycogen synthase kinase 3 beta)
- SOD1 (superoxide dismutase 1)
- VCP (valosin containing protein)
- SMN2 (survival of motor neuron 2, centromeric)
- MUSK (muscle associated receptor tyrosine kinase)
- AIF1 (allograft inflammatory factor 1)
- APP (amyloid beta precursor protein)
- BAX (BCL2 associated X, apoptosis regulator)
- POLE (DNA polymerase epsilon, catalytic subunit)
- NODAL (nodal growth differentiation factor)
- CHCHD10 (coiled-coil-helix-coiled-coil-helix domain containing 10)

Gene list: Amyotrophic lateral sclerosis
